Organism: Homo sapiens
Source: Enrichr library Rare Diseases AutoRIF ARCHS4 Predictions
Set type: genes associated with a disease
Resource: https://amp.pharm.mssm.edu/geneshot/

Genes (200):
A2M, ABCC2, ACAP3, ACIN1, ACSL4, ACSS3, ADD1, ADGRG6, AGT, AHSG, AKT1, ALB, ALDH4A1, AMBP, APOB, APOH, APOM, APP, ARFGAP1, ARHGEF10L, ARHGEF11, ASGR1, ASGR2, ASXL1, ATN1,
ATRN, ATXN1L, ATXN2L, ATXN7L3, BAG6, BCL2L2, BPIFB2, C2, C2orf72, C3, C4A, C4B_2, CABIN1, CDC42BPB, CFB, CFI, CHMP4B, CHPF, CIC, CLCN7, CLIP2, CLSTN3, COL27A1, CP, CSRNP1,
DAB2IP, DENND5A, DHRS2, DHX38, DNAJB2, DUSP9, DVL3, EPAS1, EPOP, ERF, ETS2, F11, F2, F5, FAM168A, FAM168B, FBRS, FBXO31, FGA, FGL1, FKBP10, FMNL2, FNDC3B, FOSL2, FURIN,
GAA, GLUD1, GNB1, GPC3, GRINA, HDLBP, HIRA, HLF, HNRNPUL2, HS6ST1, IGF2R, IGFBP1, INPPL1, INTS1, ISY1-RAB43, ITIH2, ITIH3, KAT2A, KDM5C, KHNYN, LAMB2, LRP1, LRP5, LSS, MAFK,
MAP4K4, MAPK8IP3, MAPKAPK2, MATN3, MINK1, MOGS, MPRIP, MST1, MST1P2, MTSS2, NACC2, NCOR2, NDST1, NFE2L1, NID1, NKD1, NOMO1, NOMO2, NOP9, NOTUM, NUCB1, OBSL1, OGFR, ORMDL3, P4HB,
PAH, PBX2, PC, PCYT2, PEG3, PFKFB3, PIGZ, PIP5K1C, PLCG1, PLEKHM2, PLXNB1, PLXNB2, POR, PPP6R2, PROC, PRRC2A, PTGS2, PTPN23, RALGDS, RELN, RHOB, RP11-958N24.1, RPS6KA3, RRBP1, RTKN,
RUSF1, SBF1, SBNO2, SDF4, SEC61A1, SELENON, SELENOP, SEMA4G, SEPTIN9, SERPINA1, SERPINA11, SERPINA3, SERPINA5, SERPINA7, SERPIND1, SERPINF1, SERPINF2, SF1, SKI, SLC12A4, SLC22A31, SLC23A2, SLC39A14, SLC39A7, SMG5,
SMLR1, SNRNP70, SNTB1, SORT1, SPTAN1, SPTBN1, SREBF2, SRRM2, SUPT6H, TAOK2, TBC1D9B, TF, TGFBR3, TGOLN2, TJP2, TM9SF4, TMEM63B, TP53INP2, TTYH3, UBR4, UGT2B10, UPF1, ZC3H12A, ZC3H7B, ZSWIM8

Gene list: Stuve-Wiedemann syndrome
